Organism: Rattus norvegicus
Source: MSigDB C2, Enrichment Map gene sets
Note: members projected from human orthologs

Genes (29):
- Arhgdib (Rho GDP dissociation inhibitor beta)
- Bag4 (BAG cochaperone 4)
- Casp2 (caspase 2)
- Casp3 (caspase 3)
- Casp8 (caspase 8)
- Cradd (CARD and death domain containing adaptor protein)
- Dffa (DNA fragmentation factor subunit alpha)
- Dffb (DNA fragmentation factor subunit beta)
- Fadd (Fas associated via death domain)
- Jun (Jun proto-oncogene, AP-1 transcription factor subunit)
- Lmna (lamin A/C)
- Lmnb1 (lamin B1)
- Lmnb2 (lamin B2)
- Madd (MAP-kinase activating death domain)
- Map2k4 (mitogen activated protein kinase kinase 4)
- Map3k1 (mitogen-activated protein kinase kinase kinase 1)
- Map3k7 (mitogen activated protein kinase kinase kinase 7)
- Mapk8 (mitogen-activated protein kinase 8)
- Pak1 (p21 (RAC1) activated kinase 1)
- Pak2 (p21 (RAC1) activated kinase 2)
- Parp1 (poly (ADP-ribose) polymerase 1)
- Prkdc (protein kinase, DNA-activated, catalytic subunit)
- Rb1 (RB transcriptional corepressor 1)
- Ripk1 (receptor interacting serine/threonine kinase 1)
- Sptan1 (spectrin, alpha, non-erythrocytic 1)
- Tnf (tumor necrosis factor)
- Tnfrsf1a (TNF receptor superfamily member 1A)
- Tradd (TNFRSF1A-associated via death domain)
- Traf2 (Tnf receptor-associated factor 2)

Pathway: BIOCARTA_TNFR1_PATHWAY
